GO term: histone H4 acetyltransferase activity
Species: Saccharomyces cerevisiae S288C
Database: Gene Ontology annotations
Description: Catalysis of the reaction: acetyl-CoA + histone H4 = CoA + acetyl-histone H4.
Identifier: GO:0010485
Synonyms: H4 histone acetylase activity; H4 histone acetyltransferase activity
Parent terms: is a histone acetyltransferase activity
Child terms with annotated genes: histone H4K16 acetyltransferase activity (1)
Aspect: molecular function
Evidence codes: IBA biological aspect of ancestor; IDA direct assay; IEA electronic annotation; IMP mutant phenotype

Genes annotated directly (3):
- ESA1 (NuA4 histone acetyltransferase complex catalytic subunit ESA1): enables, IDA PMID:12110674; IBA; IEA
- HAT1 (histone acetyltransferase catalytic subunit HAT1): enables, IBA
- NAT4 (N-terminal L-serine N(alpha)-acetyltransferase NatD): enables, IDA PMID:12915400; IMP PMID:12915400; IEA; IBA

Complexes and other annotated entities (1):
- Hpa2 acetyltransferase: enables, IDA PMID:23775086

Further genes annotated to more specific terms (1):
- SAS2 (histone acetyltransferase)
